Organism: Macaca mulatta
Source: Gene Ontology annotations
Aspect: biological process
Evidence codes: IBA biological aspect of ancestor; IEA electronic annotation; ISS sequence or structural similarity

Genes annotated directly (4):
- BGLAP (bone gamma-carboxyglutamate protein): involved in, IBA
- BMP2 (bone morphogenetic protein 2): involved in, IBA; IEA
- CCL3 (chemokine (C-C motif) ligand 3): involved in, ISS
- MYOC (myocilin): involved in, IBA; IEA

Genes annotated directly: involved in, IEA (43):
- NOG (noggin)
- SMAD5 (SMAD family member 5)
- BMPR1B (bone morphogenetic protein receptor type 1B)
- IGF2 (insulin like growth factor 2)
- BMP4 (bone morphogenetic protein 4)
- TMT1A (thiol methyltransferase 1A)
- COL1A1 (collagen type I alpha 1 chain)
- EPHA2 (EPH receptor A2)
- RUNX2 (RUNX family transcription factor 2)
- MAP2K6 (mitogen-activated protein kinase kinase 6)
- PTPRB (protein tyrosine phosphatase receptor type B)
- CCN2 (cellular communication network factor 2)
- SIRT7 (sirtuin 7)
- GDF10
- BMPR2 (bone morphogenetic protein receptor type 2)
- SNAI2 (snail family transcriptional repressor 2)
- CTNNB1 (catenin beta 1)
- GLI1 (GLI family zinc finger 1)
- CCN4 (cellular communication network factor 4)
- BMP7 (bone morphogenetic protein 7)
- IGF1 (insulin like growth factor 1)
- IGFBP2 (insulin like growth factor binding protein 2)
- ACVR1 (activin A receptor type 1)
- LGR4 (leucine rich repeat containing G protein-coupled receptor 4)
- PANX3 (pannexin 3)
- LEF1 (lymphoid enhancer binding factor 1)
- SMAD3 (SMAD family member 3)
- AKT1 (AKT serine/threonine kinase 1)
- FIGNL1 (fidgetin like 1)
- SP7 (Sp7 transcription factor)
- IGFBP3 (insulin like growth factor binding protein 3)
- BMP3 (bone morphogenetic protein 3)
- SFRP1 (secreted frizzled related protein 1)
- CYP24A1 (cytochrome P450 family 24 subfamily A member 1)
- MAP3K7 (mitogen-activated protein kinase kinase kinase 7)
- SMAD1 (SMAD family member 1)
- ACVR2A (activin A receptor type 2A)
- SNAI1 (snail family transcriptional repressor 1)
- BMPR1A (bone morphogenetic protein receptor type 1A)
- DLX5 (distal-less homeobox 5)
- MAPK11 (mitogen-activated protein kinase 11)
- SMAD9 (SMAD family member 9)
- GLIS1 (GLIS family zinc finger 1)

Further genes annotated to more specific terms (6):
- CLEC5A (C-type lectin domain containing 5A)
- SH3PXD2B (SH3 and PX domains 2B)
- PTHLH (parathyroid hormone like hormone)
- ACHE (acetylcholinesterase)
- TNN (tenascin N)
- LIMD1 (LIM domain containing 1)

GO term: osteoblast differentiation
The process whereby a relatively unspecialized cell acquires the specialized features of an osteoblast, a mesodermal or neural crest cell that gives rise to bone.
Identifier: GO:0001649
Synonyms: osteoblast cell differentiation
Parent terms: is a cell differentiation; part of ossification
Child terms with annotated genes: osteoblast fate commitment (1); osteoblast development (5)
